Module: M16.80 Cytokines/chemokines
Species: Homo sapiens
Database: BloodGen3 blood transcription modules
Module aggregate: A33
Method: co-expression across 16 blood transcriptome conditions

Genes (27):
- ABHD12B (abhydrolase domain containing 12B)
- BAGE3 (BAGE family member 3)
- BTNL9 (butyrophilin like 9)
- CSAD (cysteine sulfinic acid decarboxylase)
- EPG5 (ectopic P-granules 5 autophagy tethering factor)
- ITGAX (integrin subunit alpha X)
- KCNJ15 (potassium inwardly rectifying channel subfamily J member 15)
- KCNK4 (potassium two pore domain channel subfamily K member 4)
- KIAA0319 (KIAA0319)
- LIMK2 (LIM domain kinase 2)
- LOC440776
- LOC441193
- LOC642334
- HS.467627
- HS.543027
- HS.551128
- HS.556970
- HS.559884
- HS.566279
- NMNAT1 (nicotinamide nucleotide adenylyltransferase 1)
- NSD1 (nuclear receptor binding SET domain protein 1)
- ORAI2 (ORAI calcium release-activated calcium modulator 2)
- PLB1 (phospholipase B1)
- PTK2B (protein tyrosine kinase 2 beta)
- QKI (QKI, KH domain containing RNA binding)
- REPS2 (RALBP1 associated Eps domain containing 2)
- WLS (Wnt ligand secretion mediator)
